Organism: Homo sapiens
Source: miEAA, miRTarBase mature

microRNAs (46):
- hsa-miR-548g-5p
- hsa-miR-1277-5p
- hsa-miR-6505-5p
- hsa-miR-1304-5p
- hsa-miR-3912-3p
- hsa-miR-130a-3p
- hsa-miR-3978
- hsa-miR-548u
- hsa-miR-6882-5p
- hsa-miR-4694-3p
- hsa-miR-548aj-5p
- hsa-miR-1468-3p
- hsa-miR-5047
- hsa-miR-4703-3p
- hsa-miR-130b-3p
- hsa-miR-1827
- hsa-miR-4671-3p
- hsa-miR-5582-5p
- hsa-miR-548x-5p
- hsa-miR-4482-3p
- hsa-miR-522-3p
- hsa-miR-1301-3p
- hsa-miR-3666
- hsa-miR-7159-3p
- hsa-miR-103a-3p
- hsa-miR-3688-3p
- hsa-miR-107
- hsa-miR-7156-3p
- hsa-miR-192-5p
- hsa-miR-224-3p
- hsa-miR-20b-3p
- hsa-miR-6516-5p
- hsa-miR-1183
- hsa-miR-154-5p
- hsa-miR-454-3p
- hsa-miR-19a-3p
- hsa-miR-19b-3p
- hsa-miR-124-3p
- hsa-miR-4295
- hsa-miR-7161-5p
- hsa-miR-548aw
- hsa-miR-548f-5p
- hsa-miR-215-5p
- hsa-miR-6765-5p
- hsa-miR-301a-3p
- hsa-miR-301b-3p

microRNA set: PLEKHF2
